Organism: Mus musculus
Source: TFLink, small- and large-scale evidence

Targets (4):
Ins2, Mnx1, Pax6, Pdx1

Transcription factor: Pax4 (paired box 4)
